positive regulation of protein kinase B signaling (GO:0051897)
Rattus norvegicus, miEAA, GO Annotations mature

microRNAs (4):
- rno-miR-126a-3p
- rno-miR-138-5p
- rno-miR-199a-3p
- rno-miR-214-3p
